Disease: Alzheimer's disease 1
Species: Xenopus laevis
Database: Alliance of Genome Resources disease annotations
Description: An Alzheimer's disease that has material basis in mutation heterozygous mutation in the APP gene, which encodes the amyloid precursor protein, on chromosome 21q21.
Identifier: DOID:0080348
Synonyms: AD1; Alzheimer's disease 1, early onset; Alzheimer's Disease Type 1; Alzheimer disease 1; Alzheimer disease type 1; early-onset familial form of Alzheimer disease
Parent terms: is a autosomal dominant disease; is a Alzheimer's disease
Evidence codes: IEA electronic annotation

Associated genes (8):
- mpo.L (myeloperoxidase L homeolog): implicated via orthology, IEA based on MPO (Hsa)
- mpo.S (myeloperoxidase S homeolog): implicated via orthology, IEA based on MPO (Hsa)
- app.S (amyloid beta precursor protein S homeolog): implicated via orthology, IEA based on APP (Hsa)
- bace1.S (beta-site APP-cleaving enzyme 1 S homeolog): implicated via orthology, IEA based on BACE1 (Hsa)
- bace1.L (beta-site APP-cleaving enzyme 1 L homeolog): implicated via orthology, IEA based on BACE1 (Hsa)
- mapt.L (microtubule associated protein tau L homeolog): implicated via orthology, IEA based on MAPT (Hsa)
- mapt.S (microtubule associated protein tau S homeolog): implicated via orthology, IEA based on MAPT (Hsa)
- app.L (amyloid beta precursor protein L homeolog): implicated via orthology, IEA based on APP (Hsa)
